microRNA set: oligosaccharide biosynthetic process (GO:0009312)
Species: Mus musculus
Database: miEAA, GO Annotations indirect mature

microRNAs (44):
mmu-miR-24-3p, mmu-miR-136-5p, mmu-miR-455-3p, mmu-miR-7b-5p, mmu-miR-671-5p, mmu-miR-200c-3p, mmu-miR-343, mmu-miR-124-3p, mmu-miR-329-3p, mmu-miR-3059-5p, mmu-miR-297a-5p, mmu-miR-466q, mmu-miR-208a-5p, mmu-miR-466i-3p, mmu-miR-466f-3p, mmu-miR-301b-3p, mmu-miR-9-5p, mmu-miR-429-3p, mmu-miR-669c-3p, mmu-miR-204-5p, mmu-miR-466p-3p, mmu-let-7b-5p, mmu-miR-129-5p, mmu-miR-466c-3p, mmu-miR-1952,
mmu-miR-466b-3p, mmu-miR-201-5p, mmu-miR-200b-3p, mmu-miR-1930-5p, mmu-miR-1b-5p, mmu-miR-17-5p, mmu-miR-19b-3p, mmu-miR-223-3p, mmu-miR-362-3p, mmu-miR-3473c, mmu-miR-5098, mmu-miR-15a-5p, mmu-miR-211-5p, mmu-miR-686, mmu-miR-1894-5p, mmu-miR-190a-5p, mmu-miR-149-5p, mmu-miR-467f, mmu-miR-369-3p
